regulation of mitotic sister chromatid separation (GO:0010965)
Drosophila melanogaster, FlyEnrichr library GO Biological Process 2018

Set type: genes annotated to a Gene Ontology biological process

Genes (13):
- Slik (Sterile20-like kinase)
- Dhc64C (Dynein heavy chain 64C)
- Mgtor (Megator)
- cv-c (crossveinless c)
- shtd (shattered)
- BubR1 (Bub1-related kinase)
- rod (rough deal)
- cana (CENP-ana)
- sub (subito)
- Spindly (spindly)
- Cdc16 (Cell division cycle 16)
- tws (twins)
- vih (vihar)
